GO term: taste receptor binding
Species: Canis lupus familiaris
Database: Gene Ontology annotations
Description: Binding to a taste receptor.
Identifier: GO:0031883
Parent terms: is a G protein-coupled receptor binding
Aspect: molecular function
Evidence codes: IBA biological aspect of ancestor; IEA electronic annotation

Genes annotated directly (1):
- REEP2 (receptor accessory protein 2): enables, IBA; IEA
